Organism: Homo sapiens
Source: Harmonizome dataset GeneSigDB Published Gene Signatures
Set type: PubMedID
Association: gene-PubMedID associations by PubMedID of publication reporting gene signature
Measurement: association by data aggregation

Genes (25):
- SOWAHC (sosondowah ankyrin repeat domain family member C)
- FRAT2 (FRAT regulator of Wnt signaling pathway 2)
- ARRB1 (arrestin beta 1)
- POGK (pogo transposable element derived with KRAB domain)
- BIN1 (bridging integrator 1)
- RGS14 (regulator of G protein signaling 14)
- CHD7 (chromodomain helicase DNA binding protein 7)
- PPP1R9A (protein phosphatase 1 regulatory subunit 9A)
- AGBL5 (AGBL carboxypeptidase 5)
- MVB12B (multivesicular body subunit 12B)
- IGF2BP3 (insulin like growth factor 2 mRNA binding protein 3)
- PLAGL2 (PLAG1 like zinc finger 2)
- ACVR1B (activin A receptor type 1B)
- ZNF618 (zinc finger protein 618)
- CYTH3 (cytohesin 3)
- ARID3B (AT-rich interaction domain 3B)
- KAT6A (lysine acetyltransferase 6A)
- CCDC47 (coiled-coil domain containing 47)
- ERBB3 (erb-b2 receptor tyrosine kinase 3)
- MPHOSPH9 (M-phase phosphoprotein 9)
- CLIP2 (CAP-Gly domain containing linker protein 2)
- PDSS1 (decaprenyl diphosphate synthase subunit 1)
- MTHFD2 (methylenetetrahydrofolate dehydrogenase (NADP+ dependent) 2, methenyltetrahydrofolate cyclohydrolase)
- ZCCHC14 (zinc finger CCHC-type containing 14)
- EDC3 (enhancer of mRNA decapping 3)

Gene set: 20081105-Table3
Study: PMID:20081105
Link: http://genesigdb.org/genesigdb/signaturedetail.jsp?signatureId=20081105-Table3
